Gene list: NR1H4
Species: Homo sapiens
Database: Harmonizome dataset Pathway Commons Protein-Protein Interactions
Description: nuclear receptor subfamily 1, group H, member 4. This gene encodes a ligand-activated transcription factor, which shares structural features in common with nuclear hormone receptor family, such as a DNA-binding domain that targets the receptor to specific DNA sequences, and a ligand-binding domain, which interacts directly with the ligand and contains a ligand-dependent transcriptional activation domain. This protein functions as a receptor for bile acids, and when bound to bile acids, regulates the expression of genes involved in bile acid synthesis and transport. Alternatively spliced transcript variants encoding different isoforms have been described for this gene. [provided by RefSeq, Aug 2011] (NCBI Entrez Gene Database, 9971)
Link: http://www.ncbi.nlm.nih.gov/gene/9971
Set type: interacting protein
Association: protein-protein associations from low-throughput or high-throughput protein-protein interaction data
Measurement: association by data aggregation

Genes (44):
H4C6 PPARGC1A SIRT1 PRKDC XRCC5 GAPDH CAMK2G RRM2 RXRA ESR1 CAMK2B NCOR1 CARM1 NCOA1 PRKCA GPS2 PRMT1 GRIN2B GRB2 H3C2 CASP8 CAMK2D SMARCD1 RELA NEFL
SUMO1 AKAP9 RXRG SMARCD3 FABP6 GRIN2A GRIN2C DLG4 GRIN2D HDAC6 NCOA6 NCOR2 XRCC6 ACTN2 EP300 CAMK2A SRC PRKCZ GRIN1
